SPAG7
Homo sapiens, miEAA, miRTarBase mature

microRNAs (7):
- hsa-miR-216b-3p
- hsa-miR-342-3p
- hsa-miR-377-3p
- hsa-miR-4639-3p
- hsa-miR-4643
- hsa-miR-615-3p
- hsa-miR-8485
